respiratory burst after phagocytosis
Xenopus tropicalis, Gene Ontology annotations

A phase of elevated metabolic activity, during which oxygen consumption increases, that occurs in neutrophils, monocytes, and macrophages shortly after phagocytosing material. An enhanced uptake of oxygen leads to the production, by an NADH dependent system, of hydrogen peroxide (H2O2), superoxide anions and hydroxyl radicals, which play a part in microbiocidal activity.

Identifier: GO:0045728
Synonyms: metabolic burst after phagocytosis; oxidative burst after phagocytosis
Parent terms: is a respiratory burst involved in defense response
Aspect: biological process
Evidence codes: ISS sequence or structural similarity

Genes annotated directly (1):
- cybc1 (cytochrome b-245 chaperone 1): acts upstream of or within, ISS
